carbohydrate storage
Danio rerio, Gene Ontology annotations

The accumulation and maintenance in cells or tissues of carbohydrates, any of a group of organic compounds based of the general formula Cx(H2O)y.

Identifier: GO:0052576
Parent terms: is a carbohydrate localization; is a nutrient storage
Aspect: biological process
Evidence codes: IMP mutant phenotype

Genes annotated directly (1):
- pygmb (phosphorylase, glycogen, muscle b): acts upstream of or within, IMP PMID:31747538
